# ZNF146 (zinc finger protein 146)

Organism: Homo sapiens
Source: GTRD 20.06
Method: at least one ChIP-seq meta-cluster of the factor in the promoter, -1000 to +100 bp from the transcription start site

Bound genes (1478):
AAK1, AAR2, ABCA8, ABCA9-AS1, ABCB7, ABCD1, ABHD13, AC002551.1, AC005486.1, AC005537.1, AC005899.5, AC006372.2, AC006441.1, AC007001.1, AC008572.1, AC008734.2, AC008870.3, AC009403.2, AC010395.1, AC010424.2, AC010519.1, AC010761.1, AC015574.1, AC015802.3, AC016598.1,
AC016949.1, AC020910.5, AC021683.1, AC022784.6, AC024267.5, AC025048.1, AC026471.4, AC026785.3, AC027763.2, AC027796.5, AC034102.3, AC068418.1, AC078778.1, AC078795.3, AC079305.1, AC080013.4, AC087388.1, AC089984.1, AC090181.2, AC090651.1, AC090772.1, AC091271.1, AC092068.3, AC092944.1, AC093503.1,
AC093512.1, AC096721.1, AC096773.1, AC098934.4, AC103703.1, AC106820.3, AC118553.1, AC120024.1, AC125494.1, AC130324.1, AC134772.1, AC135048.3, AC145285.3, ACOXL, ACSL1, ACSM3, ACTL6B, ACTMAP, ADAM18, ADAM22, ADAP2, ADAT2, ADCY10, ADGRB3, ADGRE2,
ADGRG4, ADGRL1, ADIPOR1, ADIPOR2, ADPGK, AFG2B, AGK, AGK-DT, AGTRAP, AHCYP2, AJUBA, AKAP6, AKR1C7P, AKT2, AL035696.1, AL121902.1, AL137802.2, AL138694.1, AL158071.5, AL160396.1, AL162171.1, AL162311.3, AL162497.1, AL353708.3, AL355990.2,
AL450469.1, ALDOA, ALG1, ALG14, ALG3, ALKBH3, ALPI, ANAPC2, ANAPC5, ANGEL1, ANKRA2, ANKRD12, ANKRD24, ANKRD36BP1, ANKRD40, ANKS4B, ANO3, ANO8, ANP32E, ANXA2, AP001062.2, AP005432.2, AP1G1, AP3S2, AP4M1,
APLP2, APOL2, APRT, ARHGAP45, ARHGEF1, ARHGEF12, ARHGEF2, ARHGEF28, ARID1A, ARID1B, ARL5A, ARMC10, ARMCX5, ARMCX5-GPRASP2, ARSB, ASAH2B, ASB6, ASCC1, ASH2L, ATAD2, ATG101, ATL3, ATP2C1, ATP2C2-AS1, ATP5F1B,
ATP5MC2, ATP5PF, ATXN2L, AURKAIP1, B4GALT7, BAAT, BANF1, BARHL1, BBS1, BBS2, BBS7, BBX, BCL7B, BDKRB2, BEND2, BHMT2, BIRC6, BLOC1S1, BMS1, BMS1P4, BMS1P4-AGAP5, BNIP1, BORCS8, BRF2, BRWD1,
BTBD1, BTRC, BUB3, C10orf88, C12orf76, C17orf67, C17orf75, C2CD5, C2orf42, C4BPAP2, C9orf78, CA11, CALM1, CALM1P1, CALM2, CALM3, CAMKV, CAPN2, CAPZA2, CASKIN2, CBFB, CCAR1, CCAR2, CCDC125, CCDC14,
CCDC159, CCDC18, CCDC69, CCDC74A, CCDC77, CCDC88A, CCDC97, CCNB1IP1, CCNE1, CCNG2, CCNI, CCNL1, CCT6B, CD209, CD4, CDC42SE1, CDCA2, CDH26, CDIPT, CDIPTOSP, CDK1, CDK14, CDK5RAP1, CDKL3, CDR2,
CELF6, CENPB, CENPP, CENPU, CEP95, CFAP20, CFAP410, CFAP74, CHADL, CHEK2, CHURC1, CHURC1-FNTB, CIZ1, CKB, CLCC1, CLCN7, CLEC4M, CLTC, CLTCL1, CMBL, CMKLR1, CMTM7, CMTR1, CNIH3, CNNM1,
COG2, COL12A1, COL4A5, COL4A6, COMMD2, COMMD4, COPS3, COPS6, COPS7B, COPS9, COQ3, COQ4, COQ8A, COQ8B, COX16, CPB2-AS1, CPLX1, CPLX2, CRACD, CROCCP2, CRTC3, CRX, CRYM, CSGALNACT2P1, CST7,
CTC1, CTNNA2, CTNNB1, CTNNBL1, CTSA, CUL4A, CYB5D2, CYB5R4, CYP2R1, CYP4F3, CYP4Z1, DAD1, DCBLD2, DCP1A, DCTN5, DCTPP1, DDIT4, DDR1, DDX5, DDX55, DERL2, DEUP1, DLG1, DMAP1, DNAH5,
DNAJC11, DNAJC13, DNAJC25, DNAJC25-GNG10, DNAJC27, DNAJC27-AS1, DNASE1L1, DNM1, DNM2, DNMT3A, DNTTIP1, DOCK10, DOCK5, DPEP1, DPH7, DPY19L3, DPY19L3-DT, DPY19L4, DRG2, DSTYK, DTWD1, DUS1L, DUSP7, DUTP4, DYNC1I2,
DYNC2I2, DYNLT2, DYRK4, DZANK1, E2F4, E4F1, ECD, ECE2, EDC3, EDC4, EEF1A1P8, EEF1A2, EEF1DP2, EEFSEC, EFCAB7, EGR4, EIF1AD, EIF2B4, EIF2D, EIF3E, EIF4A2, EIF6, ELAC1, ELAVL2, EMC9,
EME2, ENDOV, ENPP3, ENSG00000064489, ENSG00000100101, ENSG00000105889, ENSG00000111671, ENSG00000111850, ENSG00000120341, ENSG00000145075, ENSG00000158482, ENSG00000164053, ENSG00000168852, ENSG00000169093, ENSG00000176268, ENSG00000176933, ENSG00000186301, ENSG00000188002, ENSG00000188460, ENSG00000197254, ENSG00000204894, ENSG00000205464, ENSG00000213133, ENSG00000213587, ENSG00000213772,
ENSG00000215154, ENSG00000216723, ENSG00000219150, ENSG00000219926, ENSG00000223813, ENSG00000223920, ENSG00000224032, ENSG00000224063, ENSG00000224358, ENSG00000224466, ENSG00000224505, ENSG00000224611, ENSG00000224822, ENSG00000224857, ENSG00000224993, ENSG00000225690, ENSG00000225760, ENSG00000225814, ENSG00000225971, ENSG00000226339, ENSG00000226466, ENSG00000226570, ENSG00000227971, ENSG00000228175, ENSG00000228265,
ENSG00000228285, ENSG00000228288, ENSG00000229693, ENSG00000229840, ENSG00000229900, ENSG00000230021, ENSG00000230079, ENSG00000230185, ENSG00000230187, ENSG00000230402, ENSG00000231031, ENSG00000231066, ENSG00000231162, ENSG00000231206, ENSG00000231356, ENSG00000231531, ENSG00000232105, ENSG00000232355, ENSG00000232735, ENSG00000233292, ENSG00000233396, ENSG00000233613, ENSG00000234025, ENSG00000235214, ENSG00000235416,
ENSG00000235616, ENSG00000235868, ENSG00000235937, ENSG00000236164, ENSG00000236414, ENSG00000237106, ENSG00000237206, ENSG00000237298, ENSG00000237323, ENSG00000237351, ENSG00000237361, ENSG00000237746, ENSG00000237956, ENSG00000239345, ENSG00000239809, ENSG00000240058, ENSG00000241947, ENSG00000241965, ENSG00000242683, ENSG00000244879, ENSG00000246250, ENSG00000246560, ENSG00000248161, ENSG00000249098, ENSG00000249740,
ENSG00000250299, ENSG00000250343, ENSG00000250347, ENSG00000250666, ENSG00000250886, ENSG00000251627, ENSG00000252425, ENSG00000253204, ENSG00000253603, ENSG00000253667, ENSG00000254061, ENSG00000254441, ENSG00000254732, ENSG00000254929, ENSG00000255051, ENSG00000255161, ENSG00000255444, ENSG00000255508, ENSG00000255522, ENSG00000255568, ENSG00000255776, ENSG00000256745, ENSG00000256861, ENSG00000257043, ENSG00000257464,
ENSG00000257611, ENSG00000257848, ENSG00000258311, ENSG00000258325, ENSG00000258457, ENSG00000258653, ENSG00000258691, ENSG00000258957, ENSG00000259045, ENSG00000259054, ENSG00000259066, ENSG00000259132, ENSG00000259266, ENSG00000259307, ENSG00000259348, ENSG00000259418, ENSG00000259500, ENSG00000259522, ENSG00000259637, ENSG00000259943, ENSG00000260249, ENSG00000260729, ENSG00000260905, ENSG00000260927, ENSG00000262633,
ENSG00000263963, ENSG00000265342, ENSG00000265934, ENSG00000266774, ENSG00000267001, ENSG00000267314, ENSG00000267699, ENSG00000267740, ENSG00000269145, ENSG00000269678, ENSG00000269749, ENSG00000270166, ENSG00000270234, ENSG00000270275, ENSG00000270405, ENSG00000270775, ENSG00000271040, ENSG00000271128, ENSG00000271741, ENSG00000273030, ENSG00000273269, ENSG00000273345, ENSG00000274430, ENSG00000274691, ENSG00000275054,
ENSG00000275198, ENSG00000276784, ENSG00000277602, ENSG00000278050, ENSG00000278144, ENSG00000278865, ENSG00000278986, ENSG00000279108, ENSG00000279140, ENSG00000279200, ENSG00000279322, ENSG00000279476, ENSG00000279527, ENSG00000279683, ENSG00000279699, ENSG00000279794, ENSG00000279901, ENSG00000279926, ENSG00000279929, ENSG00000280348, ENSG00000281896, ENSG00000282827, ENSG00000283270, ENSG00000283554, ENTPD1-AS1,
EOLA1, EOLA1-DT, EPCIP-AS1, ERBB4, ERCC5, ERICH6B, ERMARD, EVI2B, EWSR1, EXD2, EXD3, EXOSC1, EXOSC3, EZH2, EZR, FA2H, FAAP100, FADS2, FAH, FAHD1, FAM110A, FAM13A, FAM149B1, FAM167A-AS1, FAM227B,
FAM228B, FAM76B, FAM81B, FAM89A, FBLN7, FBXO22, FBXO36, FBXW8, FERRY3, FEZF1, FEZF1-AS1, FGA, FGD6, FHL1, FKBP7, FOXJ3, FRA10AC1, FREM2, FRYL, FUT5, FYTTD1, GABARAP, GABPA, GABPB1, GABPB2,
GALNT7, GATC, GATM, GBA1, GDF15, GDI1, GDI2, GEMIN6, GFI1B, GGACT, GGTA1, GHITM, GIN1, GIT1, GLRA1, GLUD1P3, GMDS, GNB2, GNPTG, GOLGA3, GOSR2, GPC6, GPR42, GPS1, GRB2,
GSAP, GSPT1, GSTCD, GTF2B, GTF2H4, GTF2IP22, GTF3C3, GTF3C5, GTPBP3, GUCD1, GUSBP1, H2AC11, H2BC11, H3P42, H4C8, HACE1, HAGH, HASPIN, HDDC3, HDGF, HEATR1, HELQ, HEMGN, HERC1, HEXA,
HEXA-AS1, HEXIM1, HEXIM2, HHATL, HIRA, HIST1H3B, HIVEP3, HMG20A, HMGB1, HMGN1P23, HNRNPA3P3, HNRNPL, HOXD8, HP1BP3, HSD17B1-AS1, HSP90AB1, HTD2, HTR3D, HTR5A, HYCC2, IFNA2, IFNAR1, IFT56, IFTAP, IGDCC4,
IGF1R, IGHMBP2, IGLV4-60, IL23R, IL2RB, ING4, INTS12, INTS14, INTS5, IP6K1, IPO4, ISLR2, ISYNA1P1, ITFG2-AS1, ITGA7, ITGAE, ITGAL, ITGB1, ITGB1-DT, ITGB3BP, IZUMO4, JCHAIN, JMJD1C, JMJD4, JPX,
JRK, KBTBD4, KCNH6, KCTD21, KCTD5, KCTD9, KDM1A, KDM3A, KDM5A, KDM5C, KIAA2013, KIF2A, KLHDC1, KLHL25, KLHL26, KLLN, KLRF1, KMT2A, KMT2B, KMT5B, KNL1, KPNB1, KPNB1-DT, KRT18P68, KRT224P,
KRT8P11, KRTCAP2, LAIR1, LAIR2, LAMP1, LAMP2, LARGE1, LCE1C, LEO1, LGALS13, LGALS14, LHFPL5, LHX3, LIG4, LIN9, LINC00396, LINC00868, LINC00869, LINC00917, LINC01068, LINC01201, LINC01411, LINC01547, LINC01587, LINC01886,
LINC01933, LINC01981, LINC02050, LINC02104, LINC02345, LINC02436, LINC02613, LINC02909, LINC02953, LIPM, LMAN2, LMX1B, LMX1B-DT, LNPK, LOC100133316, LOC100287430, LOC100287840, LOC100419928, LOC100421513, LOC100421910, LOC100422287, LOC100422671, LOC100506911, LOC101926964, LOC101929457,
LOC105370941, LOC105374910, LOC124900245, LOC124900448, LOC124900504, LOC124900521, LOC124900529, LOC124903031, LOC124903629, LOC124906146, LOC124906194, LOC127814295, LOC391674, LOC401913, LRP12, LRP6, LRRC37A5P, LRRC59, LSG1, LSM5, LSR, LTBP4, LTN1, LYPLAL1, LYSET,
LZIC, MACROH2A1, MAML3, MAN2C1, MAPK8IP2, MAPKAPK5, MAPKAPK5-AS1, MARCHF4, MARCHF8, MASP1, MBD3L1, MBD6, MBTPS2, MCAT, MCL1, MCM3AP, MCM7, MDH1, MED18, MED23, MED4, MED9, MEF2A, MEF2D, MEGF10,
METAP2, Metazoa_SRP, METTL15, METTL9, MFF, MFF-DT, MFHAS1, MFSD12, MFSD6, MIA2, MIA3, MIR1302-3, MIR1538, MIR194-1, MIR3117, MIR5188, MIR548AA2, MIR548H2, MIR606, MIR6514, MIR7-3, MIR7-3HG, MIR764, MIS12, MITD1,
MKRN2, MLEC, MNAT1, MOB3A, MPLKIP, MRAS, MRPL1, MRPL13, MRPL21, MRPL27, MRPL30, MRPL40, MRPL44, MRPL55, MRPS18C, MRPS2, MRPS31, MRPS31P5, MRPS34, MSR1, MT-ATP6, MT-ATP8, MT-ND6, MT-RNR1, MT-TA,
MT-TC, MT-TE, MT-TF, MT-TK, MT-TN, MT-TS1, MT-TT, MT-TY, MTBP, MTCO3P12, MTF2, MTHFD2L, MTIF2, MTIF2P1, MTMR9, MTND5P11, MTR, MTREX, MYH16, N4BP3, NACA3P, NAGPA, NCAM1, NCAM1-AS2, NCAPG2,
NCBP3, NCOA1, NCOA4, NCSTN, NDUFA11, NDUFAF1, NDUFAF2, NDUFB3, NDUFC2, NDUFC2-KCTD14, NDUFS3, NDUFS7, NEAT1, NEK4, NEK7, NEURL2, NFAT5, NFATC3, NFE2L2, NFIB, NKAPP1, NLRP5, NLRP8, NME1, NME1-NME2,
NMNAT1, NOL12, NOL8, NOP16, NOP56, NOPCHAP1, NOSIP, NOXA1, NPLOC4, NPM1P50, NSD2, NSFL1C, NSL1, NSMCE2, NUDCD1, NUF2, NUP160, NUP43, ODF2L, OGFOD1, OGT, OLIG1, OR52E6, OR5K2, OR7E101P,
OR7E111P, OSBP2, OSMR, OSTM1, OTUB2, PAFAH2, PAIP1, PALB2, PAXBP1, PBX4, PCBP2, PCID2, PCLAF, PDCD6IP, PDE4C, PDE6D, PDE8A, PDIA5, PDLIM1P2, PDLIM1P3, PDLIM1P4, PDXDC1, PDXK, PEAK1, PEMT,
PEPD, PES1P2, PEX3, PFAS, PFDN4, PFKM, PFN2, PGBD5, PGK1, PGS1, PHF19, PHF21A, PHF21B, PHGDH, PHIP, PIERCE1, PIGL, PIM3, PKM, PLAC8, PLAGL1, PLAT, PLEKHM3, PLIN1, PLK1,
PLXDC1, PML, POLD1, POLE4, POLI, POLR2C, POLR2I, POLR2J3-UPK3BL2, POLR3E, POLR3F, POMT2, POP4, PPIAP45, PPIL3, PPIP5K2, PPM1N, PPP1R11, PPP1R37, PPP1R9A-AS1, PPP2R2A, PPP4R1, PPP5D1P, PPT1, PRCP, PRDX1,
PRKCH, PROCA1, PRODH2, PROX1-AS1, PRPF8, PRRC2B, PRRG2, PRSS27, PSCA, PSMB6, PSMD11, PSMD8, PSMD9, PSORS1C1, PSTK, PTEN, PTGR2, PTK2, PTP4A1, PTPN11, PTPN2, PTPN21, PTPRN, PTS, RAB3GAP1,
RAB3IP, RABEP1, RABEP2, RAD51AP1, RAF1, RALB, RALBP1, RALY, RANBP3, RANBP3-DT, RARS1, RASL11A, RASSF8, RBBP5, RBL1, RBM28, RBM33, RBM33-DT, RBM42, RBPMS, RCOR1, RCOR2, REXO4, RFC1, RFNG,
RFX3, RFX7, RFXANK, RGS5, RILPL2, RLIG1, RMP24, RN7SKP112, RN7SKP219, RN7SKP59, RN7SL19P, RN7SL293P, RN7SL322P, RN7SL328P, RN7SL392P, RN7SL47P, RN7SL507P, RN7SL819P, RNA5SP117, RNA5SP190, RNA5SP232, RNA5SP261, RNA5SP399, RNA5SP433, RNA5SP491,
RNA5SP60, RNA5SP91, RNF14P4, RNF213-AS1, RNF34, RNU1-52P, RNU2-31P, RNU5A-5P, RNU6-1009P, RNU6-1059P, RNU6-1106P, RNU6-131P, RNU6-19P, RNU6-232P, RNU6-27P, RNU6-294P, RNU6-312P, RNU6-33P, RNU6-38P, RNU6-393P, RNU6-59P, RNU6-901P, RNU6-944P, RNU7-148P, RNU7-24P,
RNU7-27P, RNU7-38P, RNVU1-15, RNVU1-19, RNVU1-27, RNVU1-3, RNVU1-6, RPL13P7, RPL22, RPL27, RPL29, RPL31P33, RPL31P61, RPL36AP18, RPL37, RPL37A, RPL37A-DT, RPL3P2, RPL4, RPL5, RPL6, RPL7P24, RPL9P28, RPP14, RPS16,
RPS20, RPS23P10, RPS23P9, RPS26, RPS2P4, RPS4XP19, RPS6KB1, RPS7, RPSAP14, RTN4, RTTN, RUBCN, RYR1, SAR1B, SAT1, SBF2, SCAMP5, SCN8A, SCRT1, SDAD1, SDHAP2, SEC13, SEC22C, SECISBP2L, SEL1L3,
SELENOH, SEMA4B, SEMA6A, SEMA7A, SENP1, SENP8, SEPTIN7P7, SERP1, SERPINB6, SERPINI1, SETD1A, SF3A3, SF3B6, SIGLEC16, SIRT6, SLAMF6, SLC10A7, SLC13A3, SLC22A15, SLC24A1, SLC25A24, SLC25A36, SLC25A45, SLC33A1, SLC35A3,
SLC35E1, SLC36A4, SLC39A3, SLC3A1, SLC44A1, SLC4A1AP, SLC50A1, SLC6A1, SLX9, SMARCA1, SMARCD2, SMARCD3, SMCO2, SMG1P1, SMG5, SMG7, SMG7-AS1, SMG8, SMG9, SMIM23, SMPD4P1, SNAP23, SNAP25-AS1, SNAP47, SNHG11,
SNHG17, SNORA13, SNORA14B, SNORD4B, SNORD54, SNORD59A, SNRNP27, SNRNP35, SNRNP70, SNRPA, SNRPCP11, SNRPCP14, SNRPD3, SNRPE, SNX12, SNX15, SNX17, SNX25, SNX25P1, SNX29P2, SOD2, SP3, SP9, SPACA3, SPICP5,
SPINT1-AS1, SPOCD1, SPOCK1, SPRED1, SPSB1, SRRM3, SRSF1, SRSF4, SRSF7, SSBP1, SSBP2, SSNA1, SSRP1, SSU72, SSU72-AS1, STAG1, STAT6, STEEP1, STK10, STK36, STMN3, STMP1, STOML2, STRA6, STRBP,
STX16, STX16-NPEPL1, STX18, STX18-AS1, SUCLG2-DT, SUDS3, SUGCT, SUPT5H, SUPT7L, SUSD5, SYCP2, SYDE1, TAB2, TACO1, TAF3, TAFA2, TAOK3, TARBP1, TARS2, TATDN3, TAX1BP1, TBC1D13, TBC1D19, TBCB, TBCD,
TBL3, TCF3, TCN1, TEFM, TENM3, TFDP1, TGS1, TIA1, TIMCC, TIMM22, TIPRL, TJP3, TLCD3B, TLE2, TLK1, TM9SF4, TMA16, TMCC2, TMCO1, TMEM101, TMEM144, TMEM147, TMEM147-AS1, TMEM167B, TMEM167B-DT,
TMEM223, TMEM230, TMEM242, TMEM248, TMEM26, TMEM263, TMEM41A, TMEM44, TMEM68, TMEM79, TMEM82, TOB2, TOMM20, TOMM7, TOP3B, TOR1AIP1, TPRX1, TRBV21-1, TRBV21OR9-2, TRDMT1, TREX2, TRGV2, TRGV4, TRIAP1, TRIM46,
TRIP12, TRIP4, TRPC6P10, TRPV1, TRUB2, TSBP1, TSC1, TSEN15, TSEN54, TSLIG3B, TSPAN10, TSR3, TTC3, TTI2, TUBA8, TUBAP7, TUBB2B, TUBD1, TUBG2, TUBGCP3, TUBGCP4, TUT1, TVP23B, UBA7, UBB,
UBC, UBE2B, UBE2D2, UBE2D3, UBE2I, UBP1, UBR2, ULBP1, UNC5B, UQCC4, UQCC6, USP20, USP30, USP36, USPL1, UTP15, VARS2, VAV1, VCL, VEZT, VMAC, VN1R105P, VPS25, VPS33A, VPS51,
VWA8, VWA8-AS1, WASHC5, WDPCP, WDR11, WDR11-DT, WDR24, WDR25, WDR31, WDR36, WDR90, WEE2, WEE2-AS1, WFDC3, WNK3, WRAP53, WT1, WTAP, WTIP, XIST, YAP1, YAP1-DT, YBEY, YIF1A, YKT6,
Y_RNA, Z95114.2, ZBBX, ZBTB20, ZBTB21, ZBTB35, ZBTB45, ZC3H13, ZC3H6, ZCCHC4, ZDHHC16, ZER1, ZFYVE26, ZKSCAN2, ZMAT2, ZMPSTE24, ZMYM4, ZMYM6, ZNF106, ZNF165, ZNF181, ZNF217, ZNF233, ZNF236-DT, ZNF302,
ZNF326, ZNF335, ZNF410, ZNF490, ZNF518A, ZNF529, ZNF529-AS1, ZNF540, ZNF554, ZNF558, ZNF561, ZNF561-AS1, ZNF569, ZNF570, ZNF579, ZNF609, ZNF689, ZNF76, ZNF780A, ZNF786, ZNF791, ZNHIT6, ZNRF1, ZSCAN12, ZSCAN25,
ZSCAN9, ZWILCH, ZZEF1
